ZNF865 (zinc finger protein 865)
Homo sapiens, ChIP-Atlas target genes

Method: ChIP-seq peaks within 1 kb of the transcription start site, averaged over public experiments; at most 1,000 genes are listed

Genes ranked by mean peak score (999):
ADGRG7, SRFBP1, PRKCE, FAT4, CHRNA2, BIRC3, ZNF827, SPOP, ANP32E, DISC1, SMAP2, ASB9, BTN3A2, ADAMTSL2, CABIN1, IFNAR1, DTNA, MAF, ZNF860, OSBPL10, BCL7A, SYBU, RABGAP1L, TRIB1, HMGB1,
MAP4, RAD52, MAP3K2, RNF220, FAAP20, CXCL2, FSTL3, ZNF790, CASC3, TGFB2, ACOT1, FCHSD2, LIM2, NR2F1, TMEM182, SLC67A2, CPEB4, STRN, SHANK2, TSC22D4, YJU2, RUNDC3B, KLHL32, AIG1, KCTD15,
CHST13, APOLD1, SLC8A2, HES1, STAP2, RELT, EPHX2, BAG6, SERPINE1, TFAP4, DMTN, EPHX4, CDC42EP4, SLCO5A1, GNAQ, CIMIP5, HIP1, TRIB3, ATP11A, TSHZ2, MTURN, PLIN3, SLC2A12, GOLIM4, CHUK,
UBE2K, ATN1, RHOBTB1, GID4, ATPAF2, CDC37, SYT7, WASF2, SERPINA11, STAT6, MTOR, VSTM2L, SAMD14, SEMA4F, DIXDC1, NPAS4, PFKFB4, NDUFA2, IK, GBP1, NFKB1, C2CD5, CCN1, MEIS2, ETV4,
KAAG1, DCDC2, HNRNPU, AXL, CSF1, BBS12, SCPEP1, ZNF362, COQ8B, ACBD5, SLC6A6, PHKA1, CPNE5, TMEM177, MAGI2, FRAS1, MGST2, CMTM3, SPRED1, HACD1, PLA2G10, COLGALT2, ZNF839, NFE2L1, ST8SIA1,
PPP3R1, TMEM263, LRRC75B, NRSN2, NRN1, GAPDHS, PAN3, SOX5, CD59, SPDYE14, SPDYE10, RNF128, HERC1, BCL9, ARRB1, SCN9A, CCDC171, ZKSCAN3, FST, CCDC66, NSD3, PKHD1L1, IL11RA, OBSL1, INHA,
CEACAM1, SPTSSA, NR2F6, MLLT3, CHRFAM7A, SOX8, LMF1, PTCH1, SLC7A2, SIX1, HDDC2, MYOM3, BTN3A3, BCORL1, CSRNP1, GPR137, CLMN, DHRS13, STARD4, BMF, SP5, IQSEC3, TUBA1A, UNC93B1, HERC3,
CDYL2, ADGRE5, ITPRIP, AMOTL2, SCD, ONECUT2, XKR7, RAPGEF2, C16orf89, SIGIRR, RBMS1, ECE1, GAB1, NME2, ZSWIM8, CSDC2, ZBTB5, C1orf21, ARHGAP12, NFIX, ELF2, SLC11A1, CD109, NFIB, SSC4D,
RNF24, FRAT1, ZNF277, DOCK4, ATXN1, ADAM10, DGKA, PEBP1, FBXO11, SRSF11, LRRC40, ONECUT1, CCN5, RNASET2, NLRC4, PTCHD4, ANKS4B, TGM2, H2BC26, H2AC25, RARG, DCAF1, ACSM1, PCDH1, RPAP3,
KCNH2, FOXP2, BCL11B, LHFPL1, LPIN1, MDFI, KIF5B, ERF, GGA2, ELOVL2, SLC36A4, MAX, SSC5D, PIGQ, DAB2, IGSF21, PIBF1, DIS3, PNPLA1, SYT8, PPARGC1A, IGDCC4, MYCBP2, RASGRP3, TNR,
NXT2, CYB5R3, PDE1B, IL1R1, SNX12, RHOBTB2, ZDHHC3, EXOSC7, RNF150, MSRB2, TOP2B, PAICS, ERAP1, CHD4, FRK, MTAP, TM6SF2, INSIG2, APOC2, DDAH1, ZNF395, ARHGAP28, CDC14A, ARMC5, ACSL1,
PLEKHO2, MRPL1, URM1, SRGAP3, NES, LMO2, ZCCHC24, ETV3, HTR5A, WDTC1, SLCO2A1, IPO11, GCDH, RXRA, APOL1, PHGR1, ATRN, REM2, PCGF2, TBP, PSMB1, CHI3L2, SLC7A10, PHF1, LCORL,
SKAP2, CPED1, SFN, HOXA3, CYTH1, PREX2, KIAA1217, IKZF4, TRARG1, GCKR, FGF7, NDNF, GDF5, GGT5, RORC, SGK2, CASP7, PACSIN2, MMD, CXXC4, PRR19, PAFAH1B3, SSTR2, DENND4B, RAB17,
TMCC2, RIMBP3, HSPBP1, GSTM4, SMG5, RSAD1, TCEA3, VEZF1, SERINC2, LRFN2, PTX3, SH2D6, FREM1, TRIM50, EIF2AK3, RAB37, VEGFA, CCR7, MATR3, DENND2B, MICAL2, PLEKHH2, MOGAT2, BCL2, MSH5,
CPVL, CHN2, RNF125, FXYD1, FAM117A, BTN2A1, GAL3ST4, NOMO2, RIMBP3C, RIMBP3B, BBC3, ICAM4, ADAR, TCF7L1, TGFB3, EPB41L1, USP53, TNFAIP8, HMGA2, PUS7L, IRAK4, SULF2, HMOX1, CELSR3, CPLX2,
ARHGAP24, NOMO3, NOMO1, CCNY, KLHL23, TUBB2A, HSD17B2, NHSL1, NTNG2, LRFN1, CHGB, RGS3, MYL3, PCSK1N, EPB41L3, DUSP26, MAB21L3, INTS13, FGFR1OP2, MMP16, IGF2BP2, MAD2L1BP, GTPBP2, TNFSF4, FRMD4A,
HSPA8, CAPN5, KCNJ5, NTSR2, RPL26, PRSS12, MTRNR2L2, ADGRE2, PLCB4, ZFHX3, TMEM139, RHOC, MCU, GHR, STON2, NAV2, ZSCAN25, PPP1R3E, MAP3K13, ZNF440, JRK, GLRA1, SLITRK5, ARHGEF15, PCSK5,
INSYN2B, HIVEP2, ARID5B, SNTB1, PTGS1, KCNK9, TRIM74, WDR45B, SH3KBP1, EBPL, MMP9, ACKR3, UBE3A, MICOS10-NBL1, MICOS10, PAQR9, RICTOR, L1CAM, CNOT6L, GPHA2, ATP6V0A2, CAMSAP3, SLC35A2, KCNAB2, ADGRA2,
PTHLH, KIAA1755, BBX, TTC38, TRIM62, CRLF2, SEPSECS, NFIC, HNF4A, ACTR6, MICU3, CBX4, CCDC170, C11orf96, RANBP3, C1RL, ZNF432, IER3, CDC25B, NR4A1, FOXQ1, ATRX, NOL4L, KCNK10, GOT2,
PKP4, ARPIN-AP3S2, ARPIN, FBXL17, MYBBP1A, ZNF385A, PREP, PHKG2, KIF11, NFILZ, DGKI, PTPRU, BARHL1, MAML3, NDRG2, DLC1, CD302, ASL, ELK3, SMN2, SMN1, ZNF71, TLE3, TMEM248, SATB1,
EVC2, EVC, FAM20C, GDF7, DGKK, SLC6A9, MYH7, RAB27B, RNASE4, ANG, VCPIP1, C8orf44-SGK3, SLC48A1, SCRT1, MAPT, ADRA1A, ZNF23, SMARCC2, IL2RB, WNT9B, CLCNKB, TPD52, DYNLT2B, TRMT1L, SWT1,
ATP6V1G1, PLCH1, TSKU, LMCD1, IFNLR1, GXYLT1, MANBA, CRACR2A, TBX2, BMP1, APOD, PTGR1, ZNF197, TPR, ODR4, OCSTAMP, ELN, PEF1, SPG21, FGFR4, ARHGAP40, EPHA10, S100A14, CERS6, PHF21A,
MXI1, TSHR, ZNF44, UPRT, ABCB7, KISS1R, CDK12, LPP, GRHPR, KCTD9, CDCA2, RPL37A, ZC3H12D, SULT1B1, S1PR2, ZDHHC9, AAR2, LOC102723623, KRT8, GOLGA6L1, PANK1, GABRB1, NDUFAF5, ESF1, FAM107B,
CMTM6, EBAG9, SOX13, PDGFB, UNC119, RRM2B, LIMD1, ASXL1, ERBB3, LRRC7, FAM168A, HIF3A, UTS2B, CCDC50, IQGAP2, GPR139, ZNF780B, ENTPD5, BBOF1, CCZ1B, FSCN3, BHLHE41, ZNF391, CLIC1, DUSP10,
PPIE, MTRNR2L8, ENOSF1, ZNF780A, MACO1, AKAP9, PRRT4, AMIGO1, WSCD1, WFDC5, MAP3K12, KIAA0319, MGAT1, SLCO4C1, PGAP1, VSIR, PSME1, PEMT, KCNIP3, TMSB10, JAK1, SCML4, UCP1, HIVEP1, TSLIG1,
KTN1, TRHR, GLIS3, CCZ1, RNF217, EIF3C, SAMD4A, KLC3, DIAPH3, MAD2L2, DRAXIN, HAPLN1, EP300, SP3, NBL1, NDRG1, MAPK8IP2, TNFSF14, PCNP, MYO1H, FYB2, ALDH18A1, RHOJ, MOGAT3, DOCK11,
FBXO41, ZNF891, ZNF10, NPR3, KMT2C, STXBP5L, PMP22, INIP, USB1, UBE2E1, SIRT6, ANKRD24, RASSF5, ATP9A, SNAP25, SLC14A2, ZNF410, CDKN1C, PLPPR1, GPSM1, UNC13B, C18orf32, MPPED2, C8B, TET3,
PGM5, C2CD2, TRIM8, RASSF9, FILIP1L, CMSS1, HOXD3, CLDN1, MACIR, PPP4R3A, COLQ, BCL10, SRRM3, HDAC7, SPTBN1, SCN1A, KLF12, HECTD1, SEMA6D, ARL6, RAD50, MEF2A, ZNF571, ZNF540, GPR88,
THRA, GCA, SHLD1, THNSL1, HES3, ZFP69, ERVMER34-1, SMURF1, TMEM74B, CHRM2, SOX9, B4GALT2, CGREF1, SLC9A5, LHFPL5, SIAH3, PIP4K2A, HNRNPUL1, TRAPPC6A, TMEM117, ADGRG3, SLC25A12, SPMIP8, ZNF652, MYL5,
TMX4, PFKL, DLG2, CIMIP6, ENTPD7, CHRNE, KCTD1, MANBAL, CCDC92B, FAM117B, H4C12, CIAO2A, HS3ST3B1, SLC45A3, VANGL1, SCAP, CDC42, CRYM, ZNF384, TCEA2, SMIM38, MRPL40, HIRA, HECW2, ZNF263,
LUZP1, NREP, ABTB3, TRIM56, USP37, FIGNL1, CNOT9, EIF4G1, TMEM100, CACNG4, SLC39A13, SLC12A5, NAIP, DNAJC6, BOK, LOC645202, LOC100132202, CKAP2L, VGF, NAT8, SORBS2, DEPDC1B, AEBP2, MTRES1, MARCKS,
ARAP3, FER1L6, OTUD7B, CDKL5, UNC80, HSDL2, DCTN6, RAB11FIP4, RABGGTA, FAM47E-STBD1, FAM47E, CHRNB2, DTD2, TNIK, ZNF566, SANBR, ADGRD1, AMPD3, NSUN5, GPRC5C, ZNF248, KCNK12, FXYD2, THAP10, LRRC49,
FAM171B, B3GAT1, KGD4, EXD1, CHP1, ADAMTS10, ETFDH, C4orf46, DENND6A, TDRD7, HPCA, ARSA, ZC3H12A, HMGA1, GDAP1L1, SKP1, LRFN3, CPXM1, CEP85L, OGDHL, ARL6IP1, PAX6, NPPB, AATF, TNS1,
MAGI1, MROH6, RND1, ABR, HEPACAM, SCRT2, CDIP1, CFL2, ACVR1C, ZNF443, COMP, MMP24, HSD17B4, CRMP1, MECOM, RMI1, HNRNPK, BAHCC1, SPATS2L, NOD2, IL40, RINT1, RAB33A, RABGEF1, USP10,
APOA2, TIMELESS, ERFL, GRM1, ANKRD36C, CCNI, KDM3A, DENND2A, HDAC4, HPSE2, FSD2, RPUSD4, SIRAL1, TINF2, RHOB, ARAP1, FGF1, TKT, SLC7A6OS, PRMT7, C1orf53, STK38, PTPRN, PTPRS, ZNF546,
IKZF5, CD276, ACADSB, MKX, IKZF3, GIPR, KLF11, COQ2, CYB5R4, AJUBA, ACVR1, RMDN2, LDB1, RASGRF2, TXLNB, HPCAL1, FTCDNL1, ASB8, RAB5B, FAM227B, DTWD1, NINJ2, NDUFS3, KBTBD4, CEACAM20,
CDK8, AGK, ZNF527, PTK2, HIF1AN, PDE8B, PCNA, MAP2, GRIN2A, LRRC59, ABCC6, PTPRZ1, OTUD4, STMN3, PET117, KAT14, R3HDM2, ID1, TRAF3IP2, ZSCAN30, PMVK, STX16, MFF, GRIA2, SEZ6,
PHF3, NNMT, CDC37L1, GMDS, EIF4A3, VAPB, RFC1, C2, NOC3L, RNF145, SELENBP1, GCFC2, AGAP3, SST, NHERF2, EVI5L, CUL9, ANXA2, TRPV1, NME1-NME2, NME1, FBLN5, VOPP1, NFKBIA, SPSB1,
CALCRL, SRCIN1, SH3TC1, IKZF2, DPF1, LEF1, ITGA9, ZNF337, ORC2, FBXO33, CHRM4, USP4, SEPTIN5, H4C11, E2F6, TENT4A, LOC102724560, CBS, SEMA3B, MTF2, ARFGAP3, SGF29, GABBR1, PUM3, FOXP1,
FGF9, SCAND1, LURAP1L, PLA2G7, DIS3L2, TMEM25, PPM1L, MTFR1L, SLIT1, N4BP2, LHX9, OSBPL9, WDR53, UBE2Q1, FBXO45, DDX19B, ZNF441, PGF, CHGA, ZBTB38, SOD2, NOL7, DLGAP3, ACAT2
